# sodium:potassium-exchanging ATPase complex

Organism: Drosophila melanogaster
Source: Gene Ontology annotations
Aspect: cellular component
Evidence codes: IBA biological aspect of ancestor; IDA direct assay; IEA electronic annotation

Sodium:potassium-exchanging ATPases are tetrameric proteins, consisting of two large alpha subunits and two smaller beta subunits. The alpha subunits bear the active site and penetrate the membrane, while the beta subunits carry oligosaccharide groups and face the cell exterior.

Genes annotated directly (3):
- Atpalpha (Na pump alpha subunit): part of, IDA PMID:9648860
- nrv1 (nervana 1): part of, IDA PMID:9648860; IEA; IBA
- nrv2 (nervana 2): part of, IDA PMID:9648860; IEA; IBA

Genes annotated directly: part of, IEA; IBA (4):
- nrv3 (nervana 3)
- CG33310 (uncharacterized protein)
- CG5250 (uncharacterized protein)
- CG11703 (uncharacterized protein)

Identifier: GO:0005890
Synonyms: sodium/potassium-exchanging ATPase complex
Parent terms: is a cation-transporting ATPase complex; is a plasma membrane protein complex
